GO term: positive regulation of cell activation
Species: Gallus gallus
Database: Gene Ontology annotations
Description: Any process that activates or increases the frequency, rate or extent of activation.
Identifier: GO:0050867
Synonyms: up regulation of cell activation; up-regulation of cell activation; upregulation of cell activation
Parent terms: is a positive regulation of cellular process; is a regulation of cell activation; is a positive regulation of multicellular organismal process
Regulates: positively regulates cell activation
Child terms with annotated genes: positive regulation of leukocyte activation (125); positive regulation of platelet activation (6); positive regulation of satellite cell activation involved in skeletal muscle regeneration (1); positive regulation of hepatic stellate cell activation (1)
Aspect: biological process
Evidence codes: IEA electronic annotation

Genes annotated directly (1):
- JAK2 (Janus kinase 2): involved in, IEA

Further genes annotated to more specific terms (130):
TNFSF11, HSPH1, NFKBIZ, MHCY2B2, PRKCZ, HSPD1, HMCES, YWHAG, A0A3Q2TUG5, MSH2, SASH3, A0A8V0X9R3, A0A8V0XY91, GP9, CD200, PRKDC, TFRC, IL2RA, PIK3R6, PEAR1, PTPRC, PPP1R36, IL33R, A0A8V0YNK0, TTBK1,
MSH6, LOC101748987, SOX12, VAV3, A0A8V0XN35, CD28, CD47, DOCK8, FGF10, IHH, DUSP10, PAXIP1, ZNF335, CD276, TLR4, ICOS, PCID2, GATA3, CD74, IL6ST, P23068, DMB2, IGF1, FBXO38, ABL1,
RASGRP1, B2M, AMBRA1, RPS6KA1, BRD2, P01875, RASAL3, RAG1, EP300, SVEP1, IL12A, SH3KBP1, TRAF6, ANXA1, LOC107050724, BCL2, MHCY2B1, CRLF2, NR4A3, TREM2, CAV1, RIF1, CD5, NFATC2, IL12B,
LCK, PRKCQ, THY1, BLB2, A0A8V0YJ50, STAP1, GAS6, THBS1, GP5, NCK1, EPHB2, TP53BP1, CD3E, A0A8V0YSP1, PLA2G4A, SHH, CAPN3, SHLD2, CD81, RARA, IGF2, CHST4, CARD11, TYK2, IL18,
PMS2, SHLD3, ATP11C, CLCF1, FADD, RHOH, IGFBP2, CD38, AKIRIN2, BCL6, KLHL22, CEBPA, HHLA2, PTPN22, ZBTB7B, PCK1, TNIP2, IL15, GLI3, MHCY2B7, PCASP1, MIF, BLB1, ZMIZ1, RUNX3,
DMA, INPP5D, OPA1, DMB1, NCKAP1L
